Module: M16.92 Cell cycle
Species: Homo sapiens
Database: BloodGen3 blood transcription modules
Module aggregate: A27
Method: co-expression across 16 blood transcriptome conditions

Genes (22):
- CHAF1B (chromatin assembly factor 1 subunit B)
- POLE2 (DNA polymerase epsilon 2, accessory subunit)
- GGH (gamma-glutamyl hydrolase)
- TPX2 (TPX2 microtubule nucleation factor)
- NCAPG2 (non-SMC condensin II complex subunit G2)
- APOBEC3B (apolipoprotein B mRNA editing enzyme catalytic subunit 3B)
- CENPM (centromere protein M)
- RUMY4 (RUMY family member 4)
- GINS2 (GINS complex subunit 2)
- NEK2 (NIMA related kinase 2)
- KIF2C (kinesin family member 2C)
- TRIP13 (thyroid hormone receptor interactor 13)
- DEPDC1B (DEP domain containing 1B)
- EXO1 (exonuclease 1)
- MND1 (meiotic nuclear divisions 1)
- DTL (denticleless E3 ubiquitin protein ligase adapter)
- TTK (TTK protein kinase)
- CDT1 (chromatin licensing and DNA replication factor 1)
- MCM4 (minichromosome maintenance complex component 4)
- KIF20A (kinesin family member 20A)
- FANCI (FA complementation group I)
- MELK (maternal embryonic leucine zipper kinase)
